# LFQ-wt/tg-groups-TtestSig-fold2

Organism: Homo sapiens
Source: Enrichr library Enrichr Users Contributed Lists 2020
Set type: gene lists contributed by users
Resource: https://maayanlab.cloud/Enrichr

Genes (22):
- IMPDH1 (inosine monophosphate dehydrogenase 1)
- IGHG3 (immunoglobulin heavy constant gamma 3 (G3m marker))
- RPL17 (ribosomal protein L17)
- IGHG2 (immunoglobulin heavy constant gamma 2 (G2m marker))
- AHNAK (AHNAK nucleoprotein)
- ANXA7 (annexin A7)
- RPL21 (ribosomal protein L21)
- PSMB7 (proteasome 20S subunit beta 7)
- TPM3 (tropomyosin 3)
- IGHG1 (immunoglobulin heavy constant gamma 1 (G1m marker))
- PRKCSH (PRKCSH beta subunit of glucosidase II)
- RPS17 (ribosomal protein S17)
- CD63 (CD63 molecule)
- ADD3 (adducin 3)
- SERBP1 (SERPINE1 mRNA binding protein 1)
- ANXA4 (annexin A4)
- IGHG4 (immunoglobulin heavy constant gamma 4 (G4m marker))
- LRPPRC (leucine rich pentatricopeptide repeat containing)
- RAB5B (RAB5B, member RAS oncogene family)
- GNAQ (G protein subunit alpha q)
- DNAJB4 (DnaJ heat shock protein family (Hsp40) member B4)
- CDC50A (cell division cycle 50 P4-ATPase accessory subunit A)
